Organism: Danio rerio
Source: Gene Ontology annotations
Aspect: biological process
Evidence codes: IEA electronic annotation; IGI genetic interaction; IMP mutant phenotype

Genes annotated directly (17):
- kmt2d (lysine methyltransferase 2D): acts upstream of or within, IMP PMID:38263533
- shha (sonic hedgehog signaling molecule a): acts upstream of or within, IGI with ZFIN:ZDB-GENO-120220-6, ZFIN:ZDB-GENO-980202-572 PMID:22185793
- rbms3 (RNA binding motif, single stranded interacting protein): acts upstream of or within, IMP PMID:23091072
- vwa1 (von Willebrand factor A domain containing 1): acts upstream of or within, IMP PMID:33015062
- spns2 (SPNS lysolipid transporter 2, sphingosine-1-phosphate): acts upstream of or within, IMP PMID:22185793
- zrsr2 (zinc finger (CCCH type), RNA-binding motif and serine/arginine rich 2): acts upstream of or within, IMP PMID:36142581
- nucleolin (nucleolin multifunctional protein): acts upstream of or within, IMP PMID:35762670
- foxe1 (forkhead box E1): acts upstream of or within, IMP PMID:36994096
- ccdc32 (coiled-coil domain containing 32): acts upstream of or within, IMP PMID:32307552
- kat2a (lysine acetyltransferase 2A): involved in, IMP PMID:30424580; IEA
- uba2 (ubiquitin-like modifier activating enzyme 2): acts upstream of or within, IMP PMID:34040189
- znf143b (zinc finger protein 143b): acts upstream of or within, IMP PMID:38617190
- tgfb3 (transforming growth factor, beta 3): acts upstream of or within, IMP PMID:20406684
- sumf1 (sulfatase modifying factor 1): acts upstream of or within, IMP PMID:35721514
- kat2b (lysine acetyltransferase 2B): involved in, IMP PMID:30424580; IEA
- s1pr2 (sphingosine-1-phosphate receptor 2): acts upstream of or within, IMP PMID:22185793
- esrra (estrogen related receptor alpha): acts upstream of or within, IMP PMID:26657540

Further genes annotated to more specific terms (15):
rflnb, msmo1, loxl2b, nup62l, pth4, tapt1b, loxl2a, atg13, sox9a, fbln2, irx5a, mmachc, rnf2, ewsr1a, sox5

GO term: regulation of cartilage development
Any process that modulates the rate, frequency, or extent of cartilage development, the process whose specific outcome is the progression of the cartilage over time, from its formation to the mature structure. Cartilage is a connective tissue dominated by extracellular matrix containing collagen type II and large amounts of proteoglycan, particularly chondroitin sulfate.
Identifier: GO:0061035
Parent terms: is a regulation of multicellular organismal development
Regulates: regulates cartilage development
Child terms with annotated genes: regulation of chondrocyte differentiation (14); positive regulation of cartilage development (5); negative regulation of cartilage development (1)
